Disease: frontotemporal dementia 1
Species: Homo sapiens
Database: Rat Genome Database disease ontology annotations
Description: A frontotemporal dementia that has material basis in heterozygous mutation in the MAPT gene, which encodes microtubule-associated protein tau, on chromosome 17q21.
Identifier: DOID:0051060
Synonyms: FTD1
Parent terms: is a frontotemporal dementia
Evidence codes: IAGP association of genotype and phenotype

Genes annotated directly (2):
- PSEN1 (presenilin 1): IAGP from OMIM
- MAPT (microtubule associated protein tau): susceptibility, IAGP from OMIM
